Organism: Homo sapiens
Source: Enrichr library lncHUB lncRNA Co-Expression
Set type: genes whose expression correlates most with the named gene across public RNA-seq samples
Resource: https://amp.pharm.mssm.edu/lnchub/

Genes (100):
- WLS (Wnt ligand secretion mediator)
- ATP1B2 (ATPase Na+/K+ transporting subunit beta 2)
- PCDHGB3 (protocadherin gamma subfamily B, 3)
- RFX4 (regulatory factor X4)
- SCRG1 (stimulator of chondrogenesis 1)
- PCDHGA4 (protocadherin gamma subfamily A, 4)
- DTNA (dystrobrevin alpha)
- GPM6B (glycoprotein M6B)
- ATAT1 (alpha tubulin acetyltransferase 1)
- ARHGAP33 (Rho GTPase activating protein 33)
- PCDHGA1 (protocadherin gamma subfamily A, 1)
- PCYT1B (phosphate cytidylyltransferase 1B, choline)
- OLFM2 (olfactomedin 2)
- POMGNT2 (protein O-linked mannose N-acetylglucosaminyltransferase 2 (beta 1,4-))
- SLC1A3 (solute carrier family 1 member 3)
- IQCJ-SCHIP1 (IQCJ-SCHIP1 readthrough)
- PRTFDC1 (phosphoribosyl transferase domain containing 1)
- CCIN (calicin)
- IL11RA (interleukin 11 receptor subunit alpha)
- SMARCD3 (SWI/SNF related BAF chromatin remodeling complex subunit D3)
- CDK2AP1 (cyclin dependent kinase 2 associated protein 1)
- PCDHGA3 (protocadherin gamma subfamily A, 3)
- PCDHGA9 (protocadherin gamma subfamily A, 9)
- TRO (trophinin)
- BEND6 (BEN domain containing 6)
- MAGED4 (MAGE family member D4)
- CACNA1G (calcium voltage-gated channel subunit alpha1 G)
- PCDHGB4 (protocadherin gamma subfamily B, 4)
- PCDHGA12 (protocadherin gamma subfamily A, 12)
- FADS1 (fatty acid desaturase 1)
- PCDHGA8 (protocadherin gamma subfamily A, 8)
- NTN3 (netrin 3)
- MAGED4B (MAGE family member D4B)
- GPSM1 (G protein signaling modulator 1)
- GPRC5B (G protein-coupled receptor class C group 5 member B)
- MSI1 (musashi RNA binding protein 1)
- ZIC1 (Zic family zinc finger 1)
- TMEFF1 (transmembrane protein with EGF like and two follistatin like domains 1)
- HEPACAM (hepatic and glial cell adhesion molecule)
- INKA2 (inka box actin regulator 2)
- PCDHGC5 (protocadherin gamma subfamily C, 5)
- LLGL1 (LLGL scribble cell polarity complex component 1)
- PGBD1 (piggyBac transposable element derived 1)
- DPYSL3 (dihydropyrimidinase like 3)
- PCDHGA6 (protocadherin gamma subfamily A, 6)
- GDF1 (growth differentiation factor 1)
- FYN (FYN proto-oncogene, Src family tyrosine kinase)
- DCLK2 (doublecortin like kinase 2)
- FAM171A2 (family with sequence similarity 171 member A2)
- FZD3 (frizzled class receptor 3)
- BAALC (BAALC binder of MAP3K1 and KLF4)
- ADGRL3 (adhesion G protein-coupled receptor L3)
- NLGN2 (neuroligin 2)
- MEX3A (mex-3 RNA binding family member A)
- PCDHGB5 (protocadherin gamma subfamily B, 5)
- PURG (purine rich element binding protein G)
- QKI (QKI, KH domain containing RNA binding)
- CLIP3 (CAP-Gly domain containing linker protein 3)
- SALL2 (spalt like transcription factor 2)
- CORO2B (coronin 2B)
- TUBB2B (tubulin beta 2B class IIb)
- DENND2A (DENN domain containing 2A)
- MSANTD3-TMEFF1 (MSANTD3-TMEFF1 readthrough)
- DNAJC18 (DnaJ heat shock protein family (Hsp40) member C18)
- SEPTIN7 (septin 7)
- CHST10 (carbohydrate sulfotransferase 10)
- SOX11 (SRY-box transcription factor 11)
- GFAP (glial fibrillary acidic protein)
- DENND5A (DENN domain containing 5A)
- FGFR1 (fibroblast growth factor receptor 1)
- ZIC4 (Zic family zinc finger 4)
- SYT11 (synaptotagmin 11)
- NPFFR1 (neuropeptide FF receptor 1)
- FAM90A26 (family with sequence similarity 90 member A26)
- FEZ1 (fasciculation and elongation protein zeta 1)
- NPAS3 (neuronal PAS domain protein 3)
- PSRC1 (proline and serine rich coiled-coil 1)
- RFTN2 (raftlin family member 2)
- DBN1 (drebrin 1)
- PCDHGA11 (protocadherin gamma subfamily A, 11)
- B4GALNT4 (beta-1,4-N-acetyl-galactosaminyltransferase 4)
- FOXG1 (forkhead box G1)
- POU3F2 (POU class 3 homeobox 2)
- NLGN3 (neuroligin 3)
- ZNF423 (zinc finger protein 423)
- PSAT1 (phosphoserine aminotransferase 1)
- CERS1 (ceramide synthase 1)
- GPR137C (G protein-coupled receptor 137C)
- SLITRK2 (SLIT and NTRK like family member 2)
- C3orf70 (chromosome 3 open reading frame 70)
- PCDHGB1 (protocadherin gamma subfamily B, 1)
- ZNF853 (zinc finger protein 853)
- PCDHGB2 (protocadherin gamma subfamily B, 2)
- PRR3 (proline rich 3)
- GPR173 (G protein-coupled receptor 173)
- DPYSL5 (dihydropyrimidinase like 5)
- PCDHGA5 (protocadherin gamma subfamily A, 5)
- PCDHGA7 (protocadherin gamma subfamily A, 7)
- PAX6 (paired box 6)
- ZNF843 (zinc finger protein 843)

Gene set: ZIC4-AS1
